Epithelial cells, Intestine
Homo sapiens, singleCellBase

Subtypes: Proximal Progenitors; Proximal Early Enterocytes; Proximal Enterocytes; Proximal Mature Enterocytes; Distal Absorptive; Distal Enterocytes; Distal Mature Enterocytes; BEST4/OTOP2 cells; Secretory Progenitors; EECs; Goblet cells; Proximal Stem Cells; Distal Stem Cells; Proximal TA; Distal TA
Papers: Spatiotemporal analysis of Human intestinal development at single-cell resolution | Mapping Development of the Human Intestinal Niche at Single-Cell Resolution
Tissue: Intestine

Markers, PMID 33406409 (8):
APOE, EPCAM, FABP1, FABP2, FAM3D, FGB, FGG, SOX11

Markers, PMID 33406409 (8):
FABP2, AFP, VTN, TF, FAM3D, EPCAM, FABP1, APOE

Markers, PMID 33406409 (8):
- FABP2 (fatty acid binding protein 2)
- APOE (apolipoprotein E)
- EPCAM (epithelial cell adhesion molecule)
- FAM3D (FAM3 metabolism regulating signaling molecule D)
- FABP1 (fatty acid binding protein 1)
- OSR2 (odd-skipped related transciption factor 2)
- CCL25 (C-C motif chemokine ligand 25)
- HEBP1 (heme binding protein 1)

Markers, PMID 33406409 (7):
ACE, APOC3, APOE, EPCAM, FABP1, FABP2, FAM3D

Markers, PMID 33406409 (8):
- APOE (apolipoprotein E)
- CA12 (carbonic anhydrase 12)
- EPCAM (epithelial cell adhesion molecule)
- FABP1 (fatty acid binding protein 1)
- FABP2 (fatty acid binding protein 2)
- FAM3D (FAM3 metabolism regulating signaling molecule D)
- HMGCS2 (3-hydroxy-3-methylglutaryl-CoA synthase 2)
- SLC13A2 (solute carrier family 13 member 2)

Markers, PMID 33406409 (7):
CKB FAM3D FABP1 FABP2 APOE SLC26A2 EPCAM

Markers, PMID 33406409 (8):
FABP1, FABP2, IL32, AQP8, FABP6, APOE, FAM3D, EPCAM

Markers, PMID 33406409 (8):
- FABP2 (fatty acid binding protein 2)
- FABP1 (fatty acid binding protein 1)
- EPCAM (epithelial cell adhesion molecule)
- OTOP2 (otopetrin 2)
- APOE (apolipoprotein E)
- CA7 (carbonic anhydrase 7)
- BEST4 (bestrophin 4)
- FAM3D (FAM3 metabolism regulating signaling molecule D)

Markers, PMID 33406409 (8):
- EPCAM (epithelial cell adhesion molecule)
- INSM1 (INSM transcriptional repressor 1)
- SL1
- NEUROG3 (neurogenin 3)
- FABP1 (fatty acid binding protein 1)
- HES6 (hes family bHLH transcription factor 6)
- GHRL (ghrelin and obestatin prepropeptide)
- FOXA2 (forkhead box A2)

Markers, PMID 33406409 (8):
TPH1, EPCAM, HES6, FABP1, NEUROD1, FOXA2, INSM1, CHGA

Markers, PMID 33406409 (8):
EPCAM, FABP1, FOXA2, HES6, INSM1, MUC2, SPINK4, WFDC2

Markers, PMID 33406409 (8):
- ASCL2 (achaete-scute family bHLH transcription factor 2)
- CASP1 (caspase 1)
- EPCAM (epithelial cell adhesion molecule)
- FABP1 (fatty acid binding protein 1)
- GRIA4 (glutamate ionotropic receptor AMPA type subunit 4)
- LGR5 (leucine rich repeat containing G protein-coupled receptor 5)
- MYC (MYC proto-oncogene, bHLH transcription factor)
- PLA2G2A (phospholipase A2 group IIA)

Markers, PMID 33406409 (8):
SMOC2, ASCL2, LEFTY1, LGR5, EPCAM, PTGDR, FABP1, MYC

Markers, PMID 33406409 (8):
- TOP2A (DNA topoisomerase II alpha)
- CENPM (centromere protein M)
- EPCAM (epithelial cell adhesion molecule)
- UBE2C (ubiquitin conjugating enzyme E2 C)
- MKI67 (marker of proliferation Ki-67)
- TK1 (thymidine kinase 1)
- FABP1 (fatty acid binding protein 1)
- UBE2T (ubiquitin conjugating enzyme E2 T)

Markers, PMID 33406409 (8):
- EPCAM (epithelial cell adhesion molecule)
- TACC3 (transforming acidic coiled-coil containing protein 3)
- UBE2C (ubiquitin conjugating enzyme E2 C)
- HMGB3 (high mobility group box 3)
- MKI67 (marker of proliferation Ki-67)
- TOP2A (DNA topoisomerase II alpha)
- FABP1 (fatty acid binding protein 1)
- MND1 (meiotic nuclear divisions 1)

Markers, PMID 33278341 (4):
CDH1, CDX2, CLDN4, EPCAM
